CMTR1
Homo sapiens, miEAA, miRTarBase mature

microRNAs (4):
- hsa-miR-193b-3p
- hsa-miR-412-3p
- hsa-miR-1226-3p
- hsa-miR-335-5p
